# mitotic actomyosin contractile ring assembly actin filament organization

Organism: Gallus gallus
Source: Gene Ontology annotations
Aspect: biological process
Evidence codes: IBA biological aspect of ancestor

Any actin filament organization that is involved in mitotic actomyosin contractile ring assembly.

Genes annotated directly (2):
- IQGAP2 (IQ motif containing GTPase activating protein 2): involved in, IBA
- IQGAP3 (IQ motif containing GTPase activating protein 3): involved in, IBA

Identifier: GO:1903479
Synonyms: actin filament organisation involved in contractile ring assembly involved in mitotic cytokinesis; actin filament organisation involved in mitotic actomyosin contractile ring assembly; actin filament organization involved in mitotic actomyosin contractile ring assembly
Parent terms: is a mitotic cell cycle process; is a actomyosin contractile ring assembly actin filament organization; part of mitotic actomyosin contractile ring assembly
